Organism: Caenorhabditis elegans
Source: WormEnrichr library GO Molecular Function 2018
Set type: genes annotated to a Gene Ontology molecular function

Genes (26):
inx-1 inx-6 inx-15 inx-3 unc-9 eat-5 inx-10 inx-9 inx-7 Y73E7A.8 inx-18 inx-21 inx-20 inx-13 che-7 inx-5 inx-2 unc-7 inx-19 inx-14 inx-11 inx-12 inx-16 inx-22 inx-17
inx-8

Gene set: wide pore channel activity (GO:0022829)
